Organism: Candida dubliniensis CD36
Source: Gene Ontology annotations
Aspect: biological process
Evidence codes: IEA electronic annotation

Genes annotated directly: acts upstream of or within, IEA (4):
SLM2, CD36_21070, CD36_41840, CD36_26170

GO term: mating projection actin fusion focus assembly
The aggregation, arrangement and bonding together of a set of components to form an actin fusion focus.
Identifier: GO:1904600
Synonyms: actin fusion focus formation
Parent terms: is a actin cytoskeleton organization; part of cytogamy
